NEUROG2 (neurogenin 2) (part 2 of 4)
Homo sapiens, GTRD 20.06

Method: at least one ChIP-seq meta-cluster of the factor in the promoter, -1000 to +100 bp from the transcription start site

Bound genes, continued:
ENSG00000112541, ENSG00000114374, ENSG00000115239, ENSG00000116957, ENSG00000119812, ENSG00000120341, ENSG00000120709, ENSG00000122043, ENSG00000124224, ENSG00000132832, ENSG00000133808, ENSG00000133961, ENSG00000139656, ENSG00000145391, ENSG00000146147, ENSG00000148362, ENSG00000149557, ENSG00000150526, ENSG00000151067, ENSG00000156273, ENSG00000157306, ENSG00000158169, ENSG00000158747, ENSG00000159216, ENSG00000159712,
ENSG00000163156, ENSG00000165121, ENSG00000166272, ENSG00000168852, ENSG00000173867, ENSG00000175170, ENSG00000176124, ENSG00000176700, ENSG00000177337, ENSG00000177822, ENSG00000177855, ENSG00000178636, ENSG00000178734, ENSG00000179082, ENSG00000179277, ENSG00000180385, ENSG00000180610, ENSG00000181101, ENSG00000181222, ENSG00000181741, ENSG00000182621, ENSG00000183432, ENSG00000184220, ENSG00000185960, ENSG00000186184,
ENSG00000186369, ENSG00000186448, ENSG00000186854, ENSG00000186940, ENSG00000187653, ENSG00000187695, ENSG00000188185, ENSG00000188365, ENSG00000188828, ENSG00000196295, ENSG00000196605, ENSG00000196826, ENSG00000197099, ENSG00000197536, ENSG00000197912, ENSG00000197943, ENSG00000198454, ENSG00000198948, ENSG00000199815, ENSG00000200895, ENSG00000201600, ENSG00000202360, ENSG00000203363, ENSG00000203546, ENSG00000203616,
ENSG00000203706, ENSG00000203709, ENSG00000204422, ENSG00000204637, ENSG00000205018, ENSG00000205056, ENSG00000205414, ENSG00000205464, ENSG00000205579, ENSG00000205622, ENSG00000205971, ENSG00000206120, ENSG00000206145, ENSG00000206417, ENSG00000206828, ENSG00000212127, ENSG00000213028, ENSG00000213076, ENSG00000213144, ENSG00000213187, ENSG00000213189, ENSG00000213204, ENSG00000213260, ENSG00000213370, ENSG00000213690,
ENSG00000213761, ENSG00000213981, ENSG00000214027, ENSG00000214265, ENSG00000214288, ENSG00000214439, ENSG00000214832, ENSG00000214900, ENSG00000215057, ENSG00000215124, ENSG00000215154, ENSG00000215223, ENSG00000215440, ENSG00000215720, ENSG00000215838, ENSG00000216347, ENSG00000216723, ENSG00000218048, ENSG00000218198, ENSG00000218537, ENSG00000218586, ENSG00000218757, ENSG00000219284, ENSG00000219532, ENSG00000219653,
ENSG00000219666, ENSG00000219993, ENSG00000220139, ENSG00000220937, ENSG00000220960, ENSG00000221031, ENSG00000221042, ENSG00000221184, ENSG00000221857, ENSG00000222343, ENSG00000223433, ENSG00000223473, ENSG00000223508, ENSG00000223653, ENSG00000223704, ENSG00000223797, ENSG00000224032, ENSG00000224086, ENSG00000224092, ENSG00000224128, ENSG00000224157, ENSG00000224238, ENSG00000224311, ENSG00000224361, ENSG00000224418,
ENSG00000224427, ENSG00000224441, ENSG00000224584, ENSG00000224620, ENSG00000224786, ENSG00000224826, ENSG00000224888, ENSG00000224897, ENSG00000224911, ENSG00000224961, ENSG00000225112, ENSG00000225216, ENSG00000225236, ENSG00000225263, ENSG00000225302, ENSG00000225398, ENSG00000225407, ENSG00000225506, ENSG00000225511, ENSG00000225513, ENSG00000225675, ENSG00000225742, ENSG00000225746, ENSG00000225760, ENSG00000225807,
ENSG00000225808, ENSG00000225858, ENSG00000225880, ENSG00000225914, ENSG00000225925, ENSG00000225975, ENSG00000225979, ENSG00000226133, ENSG00000226188, ENSG00000226212, ENSG00000226314, ENSG00000226386, ENSG00000226435, ENSG00000226472, ENSG00000226510, ENSG00000226521, ENSG00000226570, ENSG00000226604, ENSG00000226755, ENSG00000226803, ENSG00000226827, ENSG00000226875, ENSG00000226912, ENSG00000226986, ENSG00000227028,
ENSG00000227054, ENSG00000227110, ENSG00000227236, ENSG00000227295, ENSG00000227398, ENSG00000227482, ENSG00000227492, ENSG00000227508, ENSG00000227589, ENSG00000227634, ENSG00000227644, ENSG00000227671, ENSG00000227711, ENSG00000227718, ENSG00000227799, ENSG00000227838, ENSG00000227842, ENSG00000227946, ENSG00000228146, ENSG00000228161, ENSG00000228175, ENSG00000228236, ENSG00000228262, ENSG00000228265, ENSG00000228274,
ENSG00000228288, ENSG00000228327, ENSG00000228364, ENSG00000228404, ENSG00000228477, ENSG00000228481, ENSG00000228485, ENSG00000228616, ENSG00000228624, ENSG00000228643, ENSG00000228681, ENSG00000228711, ENSG00000228721, ENSG00000228790, ENSG00000228801, ENSG00000228810, ENSG00000228901, ENSG00000228903, ENSG00000228917, ENSG00000228918, ENSG00000228948, ENSG00000228959, ENSG00000229052, ENSG00000229101, ENSG00000229204,
ENSG00000229228, ENSG00000229291, ENSG00000229365, ENSG00000229407, ENSG00000229473, ENSG00000229498, ENSG00000229539, ENSG00000229559, ENSG00000229609, ENSG00000229647, ENSG00000229666, ENSG00000229672, ENSG00000229766, ENSG00000229931, ENSG00000229989, ENSG00000230084, ENSG00000230092, ENSG00000230138, ENSG00000230198, ENSG00000230310, ENSG00000230415, ENSG00000230438, ENSG00000230457, ENSG00000230482, ENSG00000230530,
ENSG00000230555, ENSG00000230570, ENSG00000230630, ENSG00000230641, ENSG00000230690, ENSG00000230695, ENSG00000230807, ENSG00000230821, ENSG00000230886, ENSG00000230992, ENSG00000231070, ENSG00000231113, ENSG00000231170, ENSG00000231294, ENSG00000231304, ENSG00000231366, ENSG00000231424, ENSG00000231441, ENSG00000231561, ENSG00000231648, ENSG00000231675, ENSG00000231707, ENSG00000231758, ENSG00000231770, ENSG00000231881,
ENSG00000231906, ENSG00000231967, ENSG00000231976, ENSG00000232080, ENSG00000232230, ENSG00000232298, ENSG00000232352, ENSG00000232480, ENSG00000232799, ENSG00000232909, ENSG00000232925, ENSG00000233058, ENSG00000233203, ENSG00000233225, ENSG00000233255, ENSG00000233396, ENSG00000233438, ENSG00000233483, ENSG00000233509, ENSG00000233541, ENSG00000233590, ENSG00000233644, ENSG00000233672, ENSG00000233712, ENSG00000233797,
ENSG00000233825, ENSG00000233858, ENSG00000233868, ENSG00000233952, ENSG00000234062, ENSG00000234076, ENSG00000234297, ENSG00000234323, ENSG00000234354, ENSG00000234379, ENSG00000234445, ENSG00000234477, ENSG00000234590, ENSG00000234604, ENSG00000234629, ENSG00000234692, ENSG00000234699, ENSG00000234724, ENSG00000234782, ENSG00000234941, ENSG00000235035, ENSG00000235052, ENSG00000235058, ENSG00000235095, ENSG00000235120,
ENSG00000235121, ENSG00000235159, ENSG00000235285, ENSG00000235316, ENSG00000235323, ENSG00000235354, ENSG00000235422, ENSG00000235497, ENSG00000235501, ENSG00000235513, ENSG00000235647, ENSG00000235756, ENSG00000235847, ENSG00000235888, ENSG00000235910, ENSG00000236008, ENSG00000236021, ENSG00000236054, ENSG00000236056, ENSG00000236107, ENSG00000236141, ENSG00000236182, ENSG00000236208, ENSG00000236255, ENSG00000236333,
ENSG00000236411, ENSG00000236519, ENSG00000236527, ENSG00000236549, ENSG00000236790, ENSG00000236939, ENSG00000236940, ENSG00000237053, ENSG00000237126, ENSG00000237234, ENSG00000237276, ENSG00000237285, ENSG00000237298, ENSG00000237553, ENSG00000237557, ENSG00000237601, ENSG00000237687, ENSG00000237797, ENSG00000237854, ENSG00000237945, ENSG00000237980, ENSG00000238018, ENSG00000238042, ENSG00000238045, ENSG00000238123,
ENSG00000239210, ENSG00000239218, ENSG00000239445, ENSG00000239556, ENSG00000239985, ENSG00000240036, ENSG00000240063, ENSG00000240216, ENSG00000240524, ENSG00000240579, ENSG00000240875, ENSG00000240960, ENSG00000241383, ENSG00000241526, ENSG00000241690, ENSG00000241695, ENSG00000241947, ENSG00000242136, ENSG00000242337, ENSG00000242444, ENSG00000242816, ENSG00000242849, ENSG00000243024, ENSG00000243243, ENSG00000243280,
ENSG00000243479, ENSG00000243491, ENSG00000243679, ENSG00000243696, ENSG00000243925, ENSG00000243993, ENSG00000244036, ENSG00000244060, ENSG00000244211, ENSG00000244283, ENSG00000244286, ENSG00000244292, ENSG00000244301, ENSG00000244422, ENSG00000244513, ENSG00000244560, ENSG00000244573, ENSG00000244619, ENSG00000244627, ENSG00000244641, ENSG00000244879, ENSG00000245059, ENSG00000245112, ENSG00000245526, ENSG00000245694,
ENSG00000245904, ENSG00000246100, ENSG00000246250, ENSG00000246334, ENSG00000246451, ENSG00000246560, ENSG00000246851, ENSG00000246889, ENSG00000247317, ENSG00000247324, ENSG00000248050, ENSG00000248092, ENSG00000248121, ENSG00000248235, ENSG00000248320, ENSG00000248444, ENSG00000248587, ENSG00000248711, ENSG00000248727, ENSG00000248807, ENSG00000248821, ENSG00000248926, ENSG00000248949, ENSG00000248993, ENSG00000249057,
ENSG00000249069, ENSG00000249085, ENSG00000249096, ENSG00000249112, ENSG00000249141, ENSG00000249212, ENSG00000249238, ENSG00000249245, ENSG00000249257, ENSG00000249307, ENSG00000249330, ENSG00000249494, ENSG00000249540, ENSG00000249564, ENSG00000249679, ENSG00000249740, ENSG00000249799, ENSG00000249852, ENSG00000249930, ENSG00000249967, ENSG00000250048, ENSG00000250222, ENSG00000250299, ENSG00000250330, ENSG00000250343,
ENSG00000250349, ENSG00000250362, ENSG00000250568, ENSG00000250599, ENSG00000250634, ENSG00000250770, ENSG00000250890, ENSG00000250900, ENSG00000250938, ENSG00000251003, ENSG00000251038, ENSG00000251078, ENSG00000251079, ENSG00000251131, ENSG00000251161, ENSG00000251298, ENSG00000251309, ENSG00000251357, ENSG00000251366, ENSG00000251396, ENSG00000251405, ENSG00000251439, ENSG00000251450, ENSG00000251523, ENSG00000251537,
ENSG00000251614, ENSG00000251635, ENSG00000252139, ENSG00000253086, ENSG00000253105, ENSG00000253125, ENSG00000253186, ENSG00000253225, ENSG00000253261, ENSG00000253262, ENSG00000253299, ENSG00000253320, ENSG00000253330, ENSG00000253390, ENSG00000253438, ENSG00000253552, ENSG00000253553, ENSG00000253567, ENSG00000253568, ENSG00000253603, ENSG00000253618, ENSG00000253623, ENSG00000253630, ENSG00000253669, ENSG00000253677,
ENSG00000253688, ENSG00000253720, ENSG00000253784, ENSG00000253852, ENSG00000253853, ENSG00000253875, ENSG00000253954, ENSG00000254027, ENSG00000254067, ENSG00000254192, ENSG00000254287, ENSG00000254333, ENSG00000254344, ENSG00000254418, ENSG00000254455, ENSG00000254481, ENSG00000254496, ENSG00000254552, ENSG00000254562, ENSG00000254590, ENSG00000254732, ENSG00000254779, ENSG00000254780, ENSG00000254811, ENSG00000254842,
ENSG00000254854, ENSG00000254929, ENSG00000254953, ENSG00000255033, ENSG00000255054, ENSG00000255093, ENSG00000255104, ENSG00000255136, ENSG00000255145, ENSG00000255198, ENSG00000255234, ENSG00000255236, ENSG00000255254, ENSG00000255291, ENSG00000255300, ENSG00000255432, ENSG00000255439, ENSG00000255465, ENSG00000255513, ENSG00000255517, ENSG00000255552, ENSG00000255606, ENSG00000255663, ENSG00000255669, ENSG00000255864,
ENSG00000255921, ENSG00000255968, ENSG00000255972, ENSG00000255977, ENSG00000256007, ENSG00000256196, ENSG00000256282, ENSG00000256346, ENSG00000256350, ENSG00000256353, ENSG00000256557, ENSG00000256594, ENSG00000256717, ENSG00000256742, ENSG00000257135, ENSG00000257155, ENSG00000257169, ENSG00000257252, ENSG00000257303, ENSG00000257327, ENSG00000257343, ENSG00000257359, ENSG00000257379, ENSG00000257488, ENSG00000257643,
ENSG00000257687, ENSG00000257767, ENSG00000257820, ENSG00000257953, ENSG00000258010, ENSG00000258017, ENSG00000258072, ENSG00000258186, ENSG00000258301, ENSG00000258325, ENSG00000258380, ENSG00000258404, ENSG00000258411, ENSG00000258425, ENSG00000258457, ENSG00000258569, ENSG00000258578, ENSG00000258608, ENSG00000258620, ENSG00000258633, ENSG00000258675, ENSG00000258691, ENSG00000258711, ENSG00000258728, ENSG00000258748,
ENSG00000258752, ENSG00000258773, ENSG00000258777, ENSG00000258881, ENSG00000258941, ENSG00000258957, ENSG00000259060, ENSG00000259066, ENSG00000259088, ENSG00000259109, ENSG00000259115, ENSG00000259132, ENSG00000259164, ENSG00000259171, ENSG00000259217, ENSG00000259239, ENSG00000259241, ENSG00000259242, ENSG00000259251, ENSG00000259269, ENSG00000259342, ENSG00000259370, ENSG00000259372, ENSG00000259467, ENSG00000259475,
ENSG00000259498, ENSG00000259532, ENSG00000259675, ENSG00000259685, ENSG00000259687, ENSG00000259712, ENSG00000259747, ENSG00000259753, ENSG00000259786, ENSG00000259826, ENSG00000259843, ENSG00000259844, ENSG00000259867, ENSG00000259910, ENSG00000259943, ENSG00000259962, ENSG00000260000, ENSG00000260018, ENSG00000260057, ENSG00000260093, ENSG00000260156, ENSG00000260159, ENSG00000260170, ENSG00000260223, ENSG00000260249,
ENSG00000260281, ENSG00000260285, ENSG00000260430, ENSG00000260443, ENSG00000260455, ENSG00000260498, ENSG00000260519, ENSG00000260549, ENSG00000260572, ENSG00000260622, ENSG00000260669, ENSG00000260742, ENSG00000260870, ENSG00000260910, ENSG00000260924, ENSG00000260944, ENSG00000261202, ENSG00000261226, ENSG00000261227, ENSG00000261235, ENSG00000261303, ENSG00000261427, ENSG00000261461, ENSG00000261553, ENSG00000261574,
ENSG00000261575, ENSG00000261823, ENSG00000262097, ENSG00000262408, ENSG00000262481, ENSG00000262560, ENSG00000262566, ENSG00000262587, ENSG00000262633, ENSG00000262691, ENSG00000262777, ENSG00000262831, ENSG00000262879, ENSG00000263126, ENSG00000263146, ENSG00000263212, ENSG00000263293, ENSG00000263435, ENSG00000263627, ENSG00000263873, ENSG00000263917, ENSG00000264031, ENSG00000264174, ENSG00000264345, ENSG00000264458,
ENSG00000264488, ENSG00000264538, ENSG00000264659, ENSG00000264860, ENSG00000265451, ENSG00000265469, ENSG00000266009, ENSG00000266036, ENSG00000266149, ENSG00000266202, ENSG00000266441, ENSG00000266575, ENSG00000266718, ENSG00000266844, ENSG00000266943, ENSG00000266969, ENSG00000267001, ENSG00000267173, ENSG00000267179, ENSG00000267203, ENSG00000267239, ENSG00000267278, ENSG00000267280, ENSG00000267287, ENSG00000267314,
ENSG00000267322, ENSG00000267324, ENSG00000267395, ENSG00000267396, ENSG00000267398, ENSG00000267416, ENSG00000267432, ENSG00000267472, ENSG00000267475, ENSG00000267519, ENSG00000267583, ENSG00000267653, ENSG00000267654, ENSG00000267699, ENSG00000267706, ENSG00000267737, ENSG00000267748, ENSG00000267750, ENSG00000267764, ENSG00000267852, ENSG00000267905, ENSG00000267986, ENSG00000268266, ENSG00000268279, ENSG00000268564,
ENSG00000268723, ENSG00000268790, ENSG00000268992, ENSG00000268997, ENSG00000269014, ENSG00000269019, ENSG00000269082, ENSG00000269303, ENSG00000269388, ENSG00000269403, ENSG00000269476, ENSG00000270008, ENSG00000270024, ENSG00000270099, ENSG00000270136, ENSG00000270160, ENSG00000270192, ENSG00000270249, ENSG00000270299, ENSG00000270330, ENSG00000270342, ENSG00000270352, ENSG00000270562, ENSG00000270604, ENSG00000270607,
ENSG00000270673, ENSG00000270780, ENSG00000270799, ENSG00000270811, ENSG00000270866, ENSG00000270868, ENSG00000270954, ENSG00000270982, ENSG00000270986, ENSG00000271040, ENSG00000271086, ENSG00000271115, ENSG00000271138, ENSG00000271335, ENSG00000271380, ENSG00000271418, ENSG00000271490, ENSG00000271526, ENSG00000271741, ENSG00000271857, ENSG00000271918, ENSG00000271938, ENSG00000271959, ENSG00000272057, ENSG00000272086,
ENSG00000272170, ENSG00000272172, ENSG00000272192, ENSG00000272195, ENSG00000272410, ENSG00000272436, ENSG00000272476, ENSG00000272677, ENSG00000272762, ENSG00000272888, ENSG00000272921, ENSG00000273015, ENSG00000273084, ENSG00000273129, ENSG00000273167, ENSG00000273189, ENSG00000273252, ENSG00000273269, ENSG00000273297, ENSG00000273331, ENSG00000273389, ENSG00000273571, ENSG00000273596, ENSG00000273637, ENSG00000273654,
ENSG00000273721, ENSG00000273872, ENSG00000274121, ENSG00000274316, ENSG00000274322, ENSG00000274397, ENSG00000274414, ENSG00000274430, ENSG00000274605, ENSG00000274691, ENSG00000274922, ENSG00000274934, ENSG00000275294, ENSG00000275386, ENSG00000275387, ENSG00000275461, ENSG00000275693, ENSG00000275956, ENSG00000276089, ENSG00000276107, ENSG00000276116, ENSG00000276362, ENSG00000276496, ENSG00000276528, ENSG00000276758,
ENSG00000276784, ENSG00000277108, ENSG00000277460, ENSG00000277466, ENSG00000277502, ENSG00000277511, ENSG00000277524, ENSG00000277732, ENSG00000277859, ENSG00000277916, ENSG00000277966, ENSG00000278050, ENSG00000278144, ENSG00000278324, ENSG00000278451, ENSG00000278862, ENSG00000278863, ENSG00000278905, ENSG00000278934, ENSG00000278995, ENSG00000279071, ENSG00000279091, ENSG00000279093, ENSG00000279140, ENSG00000279164,
ENSG00000279198, ENSG00000279209, ENSG00000279229, ENSG00000279243, ENSG00000279283, ENSG00000279306, ENSG00000279340, ENSG00000279348, ENSG00000279362, ENSG00000279377, ENSG00000279450, ENSG00000279455, ENSG00000279456, ENSG00000279526, ENSG00000279543, ENSG00000279550, ENSG00000279601, ENSG00000279617, ENSG00000279619, ENSG00000279629, ENSG00000279650, ENSG00000279656, ENSG00000279660, ENSG00000279676, ENSG00000279715,
ENSG00000279717, ENSG00000279739, ENSG00000279742, ENSG00000279778, ENSG00000279799, ENSG00000279812, ENSG00000279821, ENSG00000279840, ENSG00000279865, ENSG00000279901, ENSG00000279908, ENSG00000279925, ENSG00000279939, ENSG00000279992, ENSG00000280053, ENSG00000280121, ENSG00000280129, ENSG00000280132, ENSG00000280154, ENSG00000280155, ENSG00000280168, ENSG00000280178, ENSG00000280202, ENSG00000280211, ENSG00000280233,
ENSG00000280241, ENSG00000280254, ENSG00000280302, ENSG00000280304, ENSG00000280321, ENSG00000280326, ENSG00000280333, ENSG00000280357, ENSG00000280367, ENSG00000280397, ENSG00000280408, ENSG00000280426, ENSG00000280494, ENSG00000280607, ENSG00000280671, ENSG00000280987, ENSG00000281039, ENSG00000281079, ENSG00000281100, ENSG00000281126, ENSG00000281162, ENSG00000281311, ENSG00000281655, ENSG00000281881, ENSG00000281937,
ENSG00000282718, ENSG00000282836, ENSG00000282978, ENSG00000282996, ENSG00000283000, ENSG00000283084, ENSG00000283151, ENSG00000283186, ENSG00000283219, ENSG00000283224, ENSG00000283294, ENSG00000283299, ENSG00000283332, ENSG00000283430, ENSG00000283445, ENSG00000283563, ENTPD1-AS1, ENTPD4, ENTPD8, EOGT, EOLA1, EOLA1-DT, EOLA2, EOLA2-DT, EP400,
EP400P1, EPAS1, EPB41L1, EPB41L2, EPB41L3, EPB41L4A, EPC1, EPCIP-AS1, EPG5, EPHA2, EPHA3, EPM2A, EPM2A-DT, EPN1, EPN2, EPOR, EPRS1, EPS15L1, EPS8, EPS8L2, ERBB2, ERBB3, ERBB4, ERBIN, ERC1,
ERC2, ERCC1, ERCC4, ERCC5, ERCC6L, ERCC6L2, ERCC6L2-AS1, EREG, ERGIC1, ERH, ERI2, ERICH6, ERLEC1, ERMAP, ERMARD, ERMN, ERN1, ERP29, ESF1, ESM1, ESPN, ESR2, ESRRG, ESYT3, ETF1,
ETFA, ETFDH, ETS2, ETV2, ETV4, ETV5, ETV6, EVA1B, EVA1C, EVC, EVC2, EVI2A, EVI5, EVI5L, EVL, EVPLL, EWSR1, EXD1, EXD2, EXD3, EXOC3L1, EXOC3L4, EXOC4, EXOC5, EXOC6,
EXOSC3, EXOSC7, EXT1, EXTL2, EXTL3, EXTL3-AS1, EYA1, EYA2, EYA3, EZH1, EZR, EZR-AS1, F12, F2RL2, F3, F8, FA2H, FAABTP, FAAP20, FAAP24, FABP12, FABP3, FABP5P3, FADS1, FADS2,
FAF2, FAHD2A, FAIM2, FALEC, FAM107A, FAM107B, FAM110A, FAM110B, FAM111A, FAM111A-DT, FAM120A, FAM120AOS, FAM120B, FAM131A, FAM131B-AS2, FAM131C2P, FAM133B, FAM135A, FAM135B, FAM13A, FAM13C, FAM149B1, FAM153A, FAM161A, FAM162A,
FAM167A, FAM167A-AS1, FAM169A, FAM171A2, FAM171B, FAM174A, FAM174A-DT, FAM174B, FAM178B, FAM186B, FAM193A, FAM20C, FAM216A, FAM220A, FAM222A, FAM222B, FAM227B, FAM228B, FAM229A, FAM234A, FAM240A, FAM240C, FAM241A, FAM3A, FAM43A,
FAM47E, FAM47E-STBD1, FAM50A, FAM50B, FAM53B, FAM53B-AS1, FAM81A, FAM87A, FAM8A1, FAN1, FANCA, FANCG, FANCI, FAP, FAR2-AS1, FARP2, FAS, FASN, FASTKD2, FASTKD4, FAT1, FAT4, FBF1, FBH1, FBLIM1,
FBLN1, FBLN2, FBLN5, FBLN7, FBN1, FBN1-DT, FBRSL1, FBXL14, FBXL17, FBXL18, FBXL19, FBXL22, FBXL6, FBXL7, FBXL8, FBXO10, FBXO11, FBXO15, FBXO24, FBXO27, FBXO28, FBXO30, FBXO31, FBXO33, FBXO41,
FBXO42, FBXO7, FBXO8, FBXW7, FCHSD2, FCRL3-AS1, FCRLA, FCSK, FENDRR, FER1L4, FERMT1, FERMT2, FERMT3, FERRY3, FFAR2, FGD2, FGD4, FGD6, FGF1, FGF13, FGF14-IT1, FGF7, FGF8, FGF9, FGFR1,
FGFR1OP2, FGFR4, FGL2, FHAD1, FHDC1, FHIP1B, FHL1, FHL1P1, FHL2, FHL3, FHOD3, FIBCD1, FIGLA, FIGN, FILIP1, FILIP1L, FITM1, FITM2, FJX1, FKBP10, FKBP14, FKBP1A, FKBP1C, FKTN, FKTN-AS1,
FLAD1, FLCN, FLII, FLJ38576, FLNA, FLNC-AS1, FLRT2, FLRT3, FLT3LG, FLYWCH1-AS1, FMC1, FMC1-LUC7L2, FMN1, FMN2, FMNL1, FMNL2, FN1, FNDC3B, FNIP2, FNTA, FNTB, FO704657.1, FOCAD, FOCAD-AS1, FOSL2-AS1,
FOXA1, FOXA3, FOXD1, FOXF1, FOXF2, FOXJ3, FOXK2, FOXL1, FOXL2, FOXL2NB, FOXM1, FOXN1, FOXN2, FOXN3, FOXO1, FOXO3, FOXP1, FOXP2, FOXP4, FOXRED2, FPGS, FPGT, FPGT-TNNI3K, FRA10AC1, FRAS1,
FREM1, FRG1, FRG1-DT, FRK, FRMD4A, FRMD4B, FRMD6, FRMD8, FRMPD1, FRMPD2, FRY, FRYL, FRZB, FSCN1, FSD2, FSIP1, FSTL3, FTO, FTX, FUBP3, FUCA2, FUNDC2, FUOM, FUT4, FUT8,
FUZ, FXN, FXR1, FXYD1, FXYD3, FYN, FYRD1, FYTTD1, FZD1, FZD4, FZD4-DT, G2E3, G2E3-AS1, G3BP2, G6PC2, G6PC3, GAB1, GAB2, GABARAP, GABARAPL1, GABBR2, GABPB2, GABRA2, GABRR1, GADD45A,
GADD45G, GAK, GAL3ST1, GAL3ST4, GALE, GALK1, GALK2, GALNS, GALNT11, GALNT12, GALNT13, GALNT15, GALNT16, GALNT2, GALNT7-DT, GALT, GANC, GAP43, GAPDH, GAPVD1, GAS1, GAS1RR, GAS2, GAS2L1, GAS2L2,
GAS5, GAS6, GAS7, GASK1B, GASK1B-AS1, GATA2, GATA3, GATA4, GATA6, GATA6-AS1, GATAD2A, GATB, GATM, GBA1, GBE1, GBP2, GBP3, GBP5, GCAT, GCC2, GCFC2, GCGR, GCK, GCLC, GCNT2,
GCNT4, GCSH, GDAP1, GDE1, GDF15, GDF5, GDI1, GDNF, GDPD4, GEM, GEMIN6, GEMIN7, GET4, GFM1, GFOD1, GFPT2, GFRA1, GGA1, GGCTP1, GGCX, GGH, GGNBP2, GGT5, GGT7, GGTA1,
GHET1, GHR, GHRHR, GIHCG, GIMD1, GIN1, GINS2, GINS4, GJA5, GJC1, GJC2, GJD4, GLB1L, GLE1, GLG1, GLI1, GLI3, GLI4, GLIPR1, GLIS1, GLIS2-AS1, GLIS3, GLRB, GLRX, GLRX2,
GLRX5, GLS, GLT8D1, GLT8D2, GLUD1, GLUD1P2, GLUD1P3, GLYAT, GLYCTK, GMDS, GMFB, GMFG, GMNC, GMPPA, GMPS, GNA12, GNA15-DT, GNAI1, GNAI2, GNAL, GNAS, GNAZ, GNB2, GNB4, GNB5,
GNE, GNG11, GNG2, GNL1, GNL3, GNPDA1, GNPNAT1, GNRHR, GNS, GOLGA3, GOLGA4, GOLGA7, GOLGA8B, GOLIM4, GOLPH3L, GOLT1A, GON7, GOPC, GORAB, GORAB-AS1, GORASP1, GOSR2, GOT1, GPA33, GPAM,
GPAT4, GPBAR1, GPBP1, GPC1, GPC2, GPC6-AS1, GPD1L, GPD2, GPER1, GPHA2, GPKOW, GPLD1, GPN1, GPN3, GPR107, GPR108, GPR137, GPR157, GPR160, GPR162, GPR173, GPR176, GPR176-DT, GPR180, GPR21
